hypomyelinating leukodystrophy 12
Saccharomyces cerevisiae S288C, Alliance of Genome Resources disease annotations

A hypomyelinating leukodystrophy characterized by autosomal recessive inheritance of severely delayed or even lack of psychomotor development that becomes apparent in the first months of life, acquired microcephaly and delayed myelination that has material basis in homozygous mutation in the VPS11 gene on chromosome 11q23.

Identifier: DOID:0060796
Synonyms: HLD12; neuroaxonal dystrophy, VPS11-related
Parent terms: is a autosomal recessive disease; is a hypomyelinating leukodystrophy
Evidence codes: IEA electronic annotation; IMP mutant phenotype; ISS sequence or structural similarity

Associated genes (1):
- PEP5 (tethering complex subunit PEP5): implicated, IMP PMID:26307567; ISS based on VPS11 (Hsa) PMID:26307567 | implicated via orthology, IEA based on VPS11 (Hsa)
